Disease: EEC syndrome
Species: Homo sapiens
Database: Rat Genome Database disease ontology annotations
Description: A syndrome characterized by ectrodactyly, ectodermal dysplasia, and orofacial clefts (cleft lip-palate).
Identifier: DOID:0060782
Synonyms: cleft lip-cleft palate-lobster claw deformity syndrome; ectrodactyly-cleft lip/palate syndrome; ectrodactyly, ectodermal dysplasia, and cleft lip-palate syndrome; ectrodactyly-ectodermal dysplasia-clefting (EEC) syndrome; ectrodactyly-ectodermal dysplasia-clefting syndrome; Rudiger syndrome 1
Parent terms: is a autosomal dominant disease; is a ectodermal dysplasia; is a syndrome; is a cleft palate; is a cleft lip
Child terms with annotated genes: ectrodactyly, ectodermal dysplasia, and cleft lip-palate syndrome 3 (1)
Evidence codes: EXP inferred from experiment; IAGP association of genotype and phenotype; ISO sequence orthology; ISS sequence or structural similarity

Genes annotated directly (2):
- ARHGAP29 (Rho GTPase activating protein 29): ISS from MouseDO
- TP63 (tumor protein p63): EXP from CTD PMID:11462173; IAGP from ClinVar; IAGP from ClinVar PMID:10535733; 12 more
